Organism: Homo sapiens
Source: Harmonizome dataset HPO Gene-Disease Associations
Set type: phenotype
Association: gene-phenotype associations by mapping disease genes to disease phenotypes
Measurement: association by data aggregation

Genes (20):
- ABCA3 (ATP binding cassette subfamily A member 3)
- ABCD4 (ATP binding cassette subfamily D member 4)
- ACADVL (acyl-CoA dehydrogenase very long chain)
- ACTA2 (actin alpha 2, smooth muscle)
- AHI1 (Abelson helper integration site 1)
- BTD (biotinidase)
- CA5A (carbonic anhydrase 5A)
- CASR (calcium sensing receptor)
- CEP290 (centrosomal protein 290)
- CSF2RA (colony stimulating factor 2 receptor subunit alpha)
- HLCS (holocarboxylase synthetase)
- IGHMBP2 (immunoglobulin mu DNA binding protein 2)
- INPP5E (inositol polyphosphate-5-phosphatase E)
- LRPPRC (leucine rich pentatricopeptide repeat containing)
- OXCT1 (3-oxoacid CoA-transferase 1)
- PCCA (propionyl-CoA carboxylase subunit alpha)
- PCCB (propionyl-CoA carboxylase subunit beta)
- SFTPB (surfactant protein B)
- SFTPC (surfactant protein C)
- TMEM216 (transmembrane protein 216)

Gene set: tachypnea
Very rapid breathing. (Human Phenotype Ontology, HP_0002789)
Link: http://compbio.charite.de/hpoweb/showterm?id=HP:0002789
